platelet activating factor receptor activity
Canis lupus familiaris, Gene Ontology annotations

Combining with platelet activating factor to initiate a change in cell activity.

Identifier: GO:0004992
Synonyms: PAF receptor activity
Parent terms: is a G protein-coupled receptor activity
Aspect: molecular function
Evidence codes: IEA electronic annotation

Genes annotated directly (1):
- PTAFR (platelet activating factor receptor): enables, IEA
